Organism: Mus musculus
Source: Gene Ontology annotations
Aspect: cellular component
Evidence codes: IEA electronic annotation; ISO sequence orthology; ISS sequence or structural similarity

Genes annotated directly (1):
- Inhba (inhibin beta-A): part of, ISS; IEA; ISO

GO term: activin A complex
A nonsteroidal regulator, composed of two covalently linked inhibin beta-A subunits (sometimes known as activin beta-A or activin/inhibin beta-A).
Identifier: GO:0043509
Parent terms: is a activin complex
